Gene set: PMC6373176-204 2018 2354 MOESM5 ESM.xlsx-DE Down siNRF2 Up siKEAP1-Gene Name
Species: Homo sapiens
Database: Enrichr library Rummagene signatures
Study: PMC6373176
Set type: gene sets mined from supplementary tables of open-access papers
Resource: https://rummagene.com/

Labelled up (96):
- AKR1C1 (aldo-keto reductase family 1 member C1)
- UGT1A9 (UDP glucuronosyltransferase family 1 member A9)
- UGT1A8 (UDP glucuronosyltransferase family 1 member A8)
- AKR1C2 (aldo-keto reductase family 1 member C2)
- KYNU (kynureninase)
- AKR1C4 (aldo-keto reductase family 1 member C4)
- FAM162A (family with sequence similarity 162 member A)
- CES1P1 (carboxylesterase 1 pseudogene 1)
- CNTNAP3C (contactin associated protein family member 3C)
- AKR1B15 (aldo-keto reductase family 1 member B15)
- SULT1A2 (sulfotransferase family 1A member 2)
- GSTA2 (glutathione S-transferase alpha 2)
- SULT1A1 (sulfotransferase family 1A member 1)
- TXNRD1 (thioredoxin reductase 1)
- PRDX1 (peroxiredoxin 1)
- EPHX1 (epoxide hydrolase 1)
- IKBKG (inhibitor of nuclear factor kappa B kinase regulatory subunit gamma)
- MROH2A (maestro heat like repeat family member 2A)
- CNTNAP3 (contactin associated protein family member 3)
- OTOS (otospiralin)
- ELOA (elongin A)
- EID3 (EP300 interacting inhibitor of differentiation 3)
- NQO1 (NAD(P)H quinone dehydrogenase 1)
- SFXN5 (sideroflexin 5)
- UGT1A7 (UDP glucuronosyltransferase family 1 member A7)
- ABTB3 (ankyrin repeat and BTB domain containing 3)
- AKR1B10 (aldo-keto reductase family 1 member B10)
- ALDH3A2 (aldehyde dehydrogenase 3 family member A2)
- AKR1C3 (aldo-keto reductase family 1 member C3)
- UGT1A10 (UDP glucuronosyltransferase family 1 member A10)
- MAP2 (microtubule associated protein 2)
- UGT1A6 (UDP glucuronosyltransferase family 1 member A6)
- GSTA1 (glutathione S-transferase alpha 1)
- HTATIP2 (HIV-1 Tat interactive protein 2)
- SLC5A11 (solute carrier family 5 member 11)
- CES5A (carboxylesterase 5A)
- GPX2 (glutathione peroxidase 2)
- ALDH1L1 (aldehyde dehydrogenase 1 family member L1)
- SCCPDH (saccharopine dehydrogenase (putative))
- SLCO1B3 (solute carrier organic anion transporter family member 1B3)
- AKR1B1 (aldo-keto reductase family 1 member B)
- SPP1 (secreted phosphoprotein 1)
- MAFG (MAF bZIP transcription factor G)
- F2RL2 (coagulation factor II thrombin receptor like 2)
- SLC40A1 (solute carrier family 40 member 1)
- ADHFE1 (alcohol dehydrogenase iron containing 1)
- MPP3 (MAGUK p55 scaffold protein 3)
- SRXN1 (sulfiredoxin 1)
- ZDHHC18 (zDHHC palmitoyltransferase 18)
- CBR3 (carbonyl reductase 3)
- CCND1 (cyclin D1)
- SLC48A1 (solute carrier family 48 member 1)
- SULT1A3 (sulfotransferase family 1A member 3)
- CDC14C (cell division cycle 14C)
- PGD (phosphogluconate dehydrogenase)
- SLCO1B1 (solute carrier organic anion transporter family member 1B1)
- MLLT11 (MLLT11 transcription factor 7 cofactor)
- ITGA7 (integrin subunit alpha 7)
- ABHD4 (abhydrolase domain containing 4, N-acyl phospholipase B)
- CILK1 (ciliogenesis associated kinase 1)
- DKK3 (dickkopf Wnt signaling pathway inhibitor 3)
- SOD1 (superoxide dismutase 1)
- CDC14B (cell division cycle 14B)
- CUTC (cutC copper transporter)
- AOC3 (amine oxidase copper containing 3)
- TBXAS1 (thromboxane A synthase 1)
- TDRD6 (tudor domain containing 6)
- SULT1A4 (sulfotransferase family 1A member 4)
- CES1 (carboxylesterase 1)
- GBE1 (1,4-alpha-glucan branching enzyme 1)
- TXN (thioredoxin)
- PIR (pirin)
- SFN (stratifin)
- CBR1 (carbonyl reductase 1)
- NRG1 (neuregulin 1)
- AFP (alpha fetoprotein)
- UGDH (UDP-glucose 6-dehydrogenase)
- L3HYPDH (trans-L-3-hydroxyproline dehydratase)
- GSTA5 (glutathione S-transferase alpha 5)
- PTGR1 (prostaglandin reductase 1)
- SLCO1B7 (solute carrier organic anion transporter family member 1B7 (putative))
- OSGIN1 (oxidative stress induced growth inhibitor 1)
- PPARA (peroxisome proliferator activated receptor alpha)
- GSTA3 (glutathione S-transferase alpha 3)
- NLN (neurolysin)
- BHMT2 (betaine--homocysteine S-methyltransferase 2)
- PANX2 (pannexin 2)
- ABCC2 (ATP binding cassette subfamily C member 2)
- CNTNAP3B (contactin associated protein family member 3B)
- GSR (glutathione-disulfide reductase)
- SLC22A3 (solute carrier family 22 member 3)
- ALDH1A1 (aldehyde dehydrogenase 1 family member A1)
- AADAC (arylacetamide deacetylase)
- ALDH3A1 (aldehyde dehydrogenase 3 family member A1)
- ABCB6 (ATP binding cassette subfamily B member 6 (LAN blood group))
- MAPT (microtubule associated protein tau)
